Organism: Homo sapiens
Source: Harmonizome dataset HMDB Metabolites of Enzymes
Set type: metabolite
Association: protein-metabolite associations by manual literature curation
Measurement: association by literature curation

Genes (61):
- ABCA7 (ATP binding cassette subfamily A member 7)
- ACER1 (alkaline ceramidase 1)
- ACER2 (alkaline ceramidase 2)
- ASAH1 (N-acylsphingosine amidohydrolase 1)
- ASAH2 (N-acylsphingosine amidohydrolase 2)
- ASAH2B (N-acylsphingosine amidohydrolase 2B)
- B3GALT5 (beta-1,3-galactosyltransferase 5)
- B3GNT5 (UDP-GlcNAc:betaGal beta-1,3-N-acetylglucosaminyltransferase 5)
- B4GALT6 (beta-1,4-galactosyltransferase 6)
- CD1A (CD1a molecule)
- CD1B (CD1b molecule)
- CD1C (CD1c molecule)
- CD1D (CD1d molecule)
- CD1E (CD1e molecule)
- CERS1 (ceramide synthase 1)
- CERS5 (ceramide synthase 5)
- CERT1 (ceramide transporter 1)
- CPTP (ceramide-1-phosphate transfer protein)
- ENPP7 (ectonucleotide pyrophosphatase/phosphodiesterase 7)
- GALC (galactosylceramidase)
- GBA1 (glucosylceramidase beta 1)
- GBA2 (glucosylceramidase beta 2)
- GBGT1 (globoside alpha-1,3-N-acetylgalactosaminyltransferase 1 (FORS blood group))
- GLB1 (galactosidase beta 1)
- GLTP (glycolipid transfer protein)
- GLTPD2 (glycolipid transfer protein domain containing 2)
- GM2A (ganglioside GM2 activator)
- GPAA1 (glycosylphosphatidylinositol anchor attachment 1)
- KLRB1 (killer cell lectin like receptor B1)
- LBP (lipopolysaccharide binding protein)
- LCT (lactase)
- NPC2 (NPC intracellular cholesterol transporter 2)
- PIGA (phosphatidylinositol glycan anchor biosynthesis class A)
- PIGB (phosphatidylinositol glycan anchor biosynthesis class B)
- PIGC (phosphatidylinositol glycan anchor biosynthesis class C)
- PIGF (phosphatidylinositol glycan anchor biosynthesis class F)
- PIGG (phosphatidylinositol glycan anchor biosynthesis class G (EMM blood group))
- PIGH (phosphatidylinositol glycan anchor biosynthesis class H)
- PIGK (phosphatidylinositol glycan anchor biosynthesis class K)
- PIGL (phosphatidylinositol glycan anchor biosynthesis class L)
- PIGM (phosphatidylinositol glycan anchor biosynthesis class M)
- PIGN (phosphatidylinositol glycan anchor biosynthesis class N)
- PIGO (phosphatidylinositol glycan anchor biosynthesis class O)
- PIGP (phosphatidylinositol glycan anchor biosynthesis class P)
- PIGQ (phosphatidylinositol glycan anchor biosynthesis class Q)
- PIGS (phosphatidylinositol glycan anchor biosynthesis class S)
- PIGT (phosphatidylinositol glycan anchor biosynthesis class T)
- PIGU (phosphatidylinositol glycan anchor biosynthesis class U)
- PIGV (phosphatidylinositol glycan anchor biosynthesis class V)
- PIGW (phosphatidylinositol glycan anchor biosynthesis class W)
- PIGX (phosphatidylinositol glycan anchor biosynthesis class X)
- PIGY (phosphatidylinositol glycan anchor biosynthesis class Y)
- PIGZ (phosphatidylinositol glycan anchor biosynthesis class Z (Gwada blood group))
- PLEKHA8 (pleckstrin homology domain containing A8)
- PLEKHA8P1 (pleckstrin homology domain containing A8 pseudogene 1)
- PRKAA1 (protein kinase AMP-activated catalytic subunit alpha 1)
- SMPD1 (sphingomyelin phosphodiesterase 1)
- SMPD2 (sphingomyelin phosphodiesterase 2)
- SMPD3 (sphingomyelin phosphodiesterase 3)
- SMPD4 (sphingomyelin phosphodiesterase 4)
- UGCG (UDP-glucose ceramide glucosyltransferase)

Set: Glucosylceramide (d18:1/12:0)
Link: http://www.hmdb.ca/metabolites/HMDB04969
